Afibrinogenemia
Homo sapiens, Enrichr library Rare Diseases GeneRIF Gene Lists

Set type: genes associated with a disease
Resource: https://www.ncbi.nlm.nih.gov/gene/about-generif

Genes (14):
APOB, CPB2, CR1, F2, F8, FGA, FGB, FGG, PLAU, PLG, SRSF1, TFPI, THBD, VWF
